GO term: dorsal aorta morphogenesis
Species: Mus musculus
Database: Gene Ontology annotations
Description: The process in which the anatomical structures of the dorsal aorta are generated and organized. The dorsal aorta is a blood vessel in a single-pass circulatory system that carries oxygenated blood from the gills to the rest of the body. In a single-pass circulatory system blood passes once through the heart to supply the body once.
Identifier: GO:0035912
Parent terms: is a aorta morphogenesis; part of dorsal aorta development
Aspect: biological process
Evidence codes: IGI genetic interaction; IMP mutant phenotype

Genes annotated directly (8):
- Acvrl1 (activin A receptor, type II-like 1): involved in, IMP PMID:12941632
- Bmpr1a (bone morphogenetic protein receptor, type 1A): involved in, IMP PMID:18667463
- Dll4 (delta like canonical Notch ligand 4): involved in, IMP PMID:15466159; IMP PMID:15466160
- Eng (endoglin): involved in, IMP PMID:12941632
- Hey1 (hairy/enhancer-of-split related with YRPW motif 1): involved in, IGI with Hey2 PMID:15107403
- Hey2 (hairy/enhancer-of-split related with YRPW motif 2): involved in, IGI with UniProtKB:Q9WV93 PMID:15107403
- Rbpj (recombination signal binding protein for immunoglobulin kappa J region): involved in, IMP PMID:15466160
- Srf (serum response factor): acts upstream of or within, IMP PMID:15569937
